# TG(24:0/18:3(6Z,9Z,12Z)/18:2(9Z,12Z))

Organism: Homo sapiens
Source: Harmonizome dataset HMDB Metabolites of Enzymes
Set type: metabolite
Association: protein-metabolite associations by manual literature curation
Measurement: association by literature curation

Genes (34):
- APOA1 (apolipoprotein A1)
- APOA4 (apolipoprotein A4)
- APOA5 (apolipoprotein A5)
- APOB (apolipoprotein B)
- APOC3 (apolipoprotein C3)
- APOE (apolipoprotein E)
- CD36 (CD36 molecule (CD36 blood group))
- CEL (carboxyl ester lipase)
- CES1 (carboxylesterase 1)
- CETP (cholesteryl ester transfer protein)
- CPT1A (carnitine palmitoyltransferase 1A)
- CPT1B (carnitine palmitoyltransferase 1B)
- CPT2 (carnitine palmitoyltransferase 2)
- DGAT1 (diacylglycerol O-acyltransferase 1)
- DGAT2 (diacylglycerol O-acyltransferase 2)
- LIPA (lipase A, lysosomal acid type)
- LIPC (lipase C, hepatic type)
- LIPE (lipase E, hormone sensitive type)
- LIPF (lipase F, gastric type)
- LIPG (lipase G, endothelial type)
- LPL (lipoprotein lipase)
- MGLL (monoglyceride lipase)
- MOGAT1 (monoacylglycerol O-acyltransferase 1)
- MOGAT2 (monoacylglycerol O-acyltransferase 2)
- MOGAT3 (monoacylglycerol O-acyltransferase 3)
- MTTP (microsomal triglyceride transfer protein)
- P4HB (prolyl 4-hydroxylase subunit beta)
- PLB1 (phospholipase B1)
- PNLIP (pancreatic lipase)
- PNLIPRP1 (pancreatic lipase related protein 1)
- PNLIPRP2 (pancreatic lipase related protein 2 (gene/pseudogene))
- PNPLA3 (patatin like domain 3, 1-acylglycerol-3-phosphate O-acyltransferase)
- PNPLA4 (patatin like domain 4, phospholipase and triacylglycerol lipase)
- SLC27A1 (solute carrier family 27 member 1)

Link: http://www.hmdb.ca/metabolites/HMDB47398
